Organism: Drosophila melanogaster
Source: FlyEnrichr library GO Biological Process GeneRIF Predicted zscore
Set type: genes predicted for the term from their co-expression with genes already linked to it

Genes (30):
- Pcl (Polycomblike)
- Bap170 (Brahma associated protein 170kD)
- spd-2 (spindle defective 2)
- CoRest (CoRest)
- Sas-4 (Spindle assembly abnormal 4)
- yem (yemanuclein)
- del (deadlock)
- Rbf (Retinoblastoma-family protein)
- Girdin (girdin)
- PolH (DNA polymerase eta)
- woc (without children)
- CycE (Cyclin E)
- Marcal1 (Marcal1)
- Ranbp21 (Ranbp21)
- mus101 (mutagen-sensitive 101)
- mu2 (mutator 2)
- srl (spargel)
- Cenp-C (Centromeric protein-C)
- Acf (ATP-dependent chromatin assembly factor large subunit)
- elg1 (enhanced level of genomic instability 1)
- feo (fascetto)
- msk (moleskin)
- nito (spenito)
- Nup358 (Nucleoporin 358kD)
- rig (rigor mortis)
- Blm (Bloom syndrome helicase)
- Hira (hira)
- asp (abnormal spindle)
- Nup154 (Nucleoporin 154kD)
- dup (double parked)

Gene list: mRNA catabolic process (GO:0006402)
